microRNA set: GAAUUAC
Species: Rattus norvegicus
Database: miEAA, miRBase Seed family mature

microRNAs (1):
rno-miR-183-3p
